Set: il1r
Species: Homo sapiens
Database: Harmonizome dataset GeneRIF Biological Term Annotations
Description: Combining with interleukin-1 to initiate a change in cell activity. Interleukin-1 is produced mainly by activated macrophages and is involved in the inflammatory response. (Gene Ontology, GO_0004908)
Set type: biological term
Association: gene-biological term associations from literature-supported statements describing functions of genes
Measurement: association by literature curation

Genes (17):
- CFTR (CF transmembrane conductance regulator)
- CLEC7A (C-type lectin domain containing 7A)
- IL17A (interleukin 17A)
- IL18R1 (interleukin 18 receptor 1)
- IL1A (interleukin 1 alpha)
- IL1B (interleukin 1 beta)
- IL1R1 (interleukin 1 receptor type 1)
- IL1R2 (interleukin 1 receptor type 2)
- IL1RAP (interleukin 1 receptor accessory protein)
- IL1RN (interleukin 1 receptor antagonist)
- IRAK4 (interleukin 1 receptor associated kinase 4)
- MYD88 (MYD88 innate immune signal transduction adaptor)
- PIK3CG (phosphatidylinositol-4,5-bisphosphate 3-kinase catalytic subunit gamma)
- SDCBP (syndecan binding protein)
- SIGIRR (single Ig and TIR domain containing)
- TLR4 (toll like receptor 4)
- TRAF6 (TNF receptor associated factor 6)
